dilated glomerular capillary
Mus musculus, Mouse Genome Informatics, Mammalian Phenotype annotations of single-gene genotypes

stretched or widened aperture of the luminal space of one or more of the small branching blood vessels in the kidney glomerulus that receive blood from the kidney afferent arterioles

Identifier: MP:0011509
Synonyms: ballooned glomerulus capillary lumen; dilated glomerular capillaries; glomerular capillary dilation
Parent terms: is a abnormal glomerular capillary morphology; is a dilated capillary

Genes whose perturbation gives this phenotype (10):
- Apoe (apolipoprotein E): Apoe<tm1Unc>/Apoe<tm1Unc> PMID:12177238
- Col4a1 (collagen, type IV, alpha 1): Col4a1<tm1.1Ics>/Col4a1<tm1.1Ics> PMID:26260163
- Col4a5 (collagen, type IV, alpha 5): Col4a5<tm1Yseg>/Y PMID:15153557
- Crim1 (cysteine rich transmembrane BMP regulator 1): Crim1<Gt(KST264)Byg>/Crim1<Gt(KST264)Byg> PMID:17460146; Crim1<Gt(KST264)Byg>/Crim1<+> PMID:17460146; Crim1<Gt(KST264)Byg>/Crim1<Gt(KST264)Byg> PMID:19776720
- Fbln1 (fibulin 1): Fbln1<tm1Tmpl>/Fbln1<tm1Tmpl> PMID:11564885
- Foxc2 (forkhead box C2): Foxc2<tm1Miu>/Foxc2<tm1Miu> PMID:16498405
- Itga3 (integrin alpha 3): Itga3<tm1Jak>/Itga3<tm1Jak> PMID:8951069
- Nphs2 (nephrosis 2, podocin): Nphs2<tm2.1Antc>/Nphs2<tm2.1Antc> PMID:18288100
- Pdgfb (platelet derived growth factor subunit B): Pdgfb<tm3.1Cbet>/Pdgfb<tm3.1Cbet> PMID:12897053
- urehr1: urehr1/urehr1 PMID:17264314
